# L-ornithine biosynthetic process

Organism: Candida parapsilosis CDC317
Source: Gene Ontology annotations
Aspect: biological process
Evidence codes: IEA electronic annotation

The chemical reactions and pathways resulting in the formation of ornithine, an amino acid only rarely found in proteins, but which is important in living organisms as an intermediate in the reactions of the urea cycle and in arginine biosynthesis.

Genes annotated directly (1):
- ARG8 (acetylornithine transaminase): acts upstream of or within, IEA

Identifier: GO:0006592
Synonyms: ornithine anabolism; ornithine biosynthesis; ornithine formation; ornithine synthesis
Parent terms: is a ornithine metabolic process; is a amino acid biosynthetic process; is a non-proteinogenic amino acid biosynthetic process
